Organism: Homo sapiens
Source: Harmonizome dataset HuBMAP ASCT+B Augmented with RNA-seq Coexpression
Set type: cell type
Association: gene-cell type associations from curated genetic association studies
Measurement: association by various assays and literature curation

Genes (14):
- APOE (apolipoprotein E)
- C1QA (complement C1q A chain)
- C1QB (complement C1q B chain)
- C1QC (complement C1q C chain)
- CD163 (CD163 molecule)
- CD209 (CD209 molecule)
- CD68 (CD68 molecule)
- ICAM1 (intercellular adhesion molecule 1)
- LGMN (legumain)
- MS4A7 (membrane spanning 4-domains A7)
- RNASE1 (ribonuclease A family member 1, pancreatic)
- SELENOP (selenoprotein P)
- SLC40A1 (solute carrier family 40 member 1)
- STAB1 (stabilin 1)

Gene list: Thoracic thymus_CT1_macrophage
